# primary ovarian insufficiency 8

Organism: Homo sapiens
Source: Alliance of Genome Resources disease annotations
Evidence codes: IAGP association of genotype and phenotype

A primary ovarian insufficiency that has material basis in homozygous mutation in the STAG3 gene on chromosome 7q22.

Associated genes (1):
- STAG3 (STAG3 cohesin complex component): implicated, IAGP

Identifier: DOID:0080865
Synonyms: POF8; premature ovarian failure 8; primary ovarian failure 8
Parent terms: is a autosomal recessive disease; is a primary ovarian insufficiency
